positive regulation of multicellular organismal process
Gallus gallus, Gene Ontology annotations

Any process that activates or increases the frequency, rate or extent of an organismal process, any of the processes pertinent to the function of an organism above the cellular level; includes the integrated processes of tissues and organs.

Identifier: GO:0051240
Synonyms: up regulation of multicellular organismal process; up-regulation of multicellular organismal process; upregulation of multicellular organismal process
Parent terms: is a positive regulation of biological process; is a regulation of multicellular organismal process
Regulates: positively regulates multicellular organismal process
Child terms with annotated genes: positive regulation of cytokine production (185); positive regulation of tolerance induction (1); positive regulation of epithelial to mesenchymal transition (29); positive regulation of very-low-density lipoprotein particle remodeling (1); positive regulation of lipoprotein particle clearance (2); positive regulation of muscle hypertrophy (10); positive regulation of muscle adaptation (4); positive regulation of nervous system process (9); positive regulation of heat generation (2); positive regulation of gonadotropin secretion (5); positive regulation of multicellular organism growth (7); positive regulation of embryonic development (9); positive regulation of keratinocyte differentiation (12); positive regulation of ossification (23); positive regulation of bone resorption (9); positive regulation of vasoconstriction (9); positive regulation of muscle contraction (15); positive regulation of photoreceptor cell differentiation (1); positive regulation of organ growth (16); positive regulation of behavior (8); positive regulation of muscle organ development (10); positive regulation of coagulation (12); positive regulation of cell activation (131); positive regulation of corticotropin secretion (3); positive regulation of hair follicle development (1); positive regulation of nervous system development (87); positive regulation of ovulation (2); positive regulation of digestive system process (4); positive regulation of cartilage development (14); positive regulation of branching involved in lung morphogenesis (1); positive regulation of cardiac endothelial to mesenchymal transition (1); positive regulation of adiponectin secretion (1); positive regulation of mucus secretion (1); positive regulation of high-density lipoprotein particle assembly (1); positive regulation of kidney development (5); positive regulation of branching involved in ureteric bud morphogenesis (12); positive regulation of animal organ morphogenesis (9); positive regulation of cold-induced thermogenesis (43); positive regulation of amyloid-beta clearance (1); positive regulation of lung ciliated cell differentiation (3); positive regulation of stem cell population maintenance (6); positive regulation of retina development in camera-type eye (1); positive regulation of bone development (1); positive regulation of fear response (2); positive regulation of blood circulation (10); positive regulation of histamine secretion by mast cell (1); positive regulation of hemopoiesis (60); positive regulation of respiratory gaseous exchange (1); positive regulation of vasculature development (77); positive regulation of adipose tissue development (5); positive regulation of cardiac ventricle development (1); positive regulation of cardiocyte differentiation (9); positive regulation of epithelial tube formation (6); positive regulation of branching morphogenesis of a nerve (1); positive regulation of gonad development (7); positive regulation of determination of dorsal identity (1); positive regulation of ureter smooth muscle cell differentiation (1); positive regulation of renal albumin absorption (1); positive regulation of steroid hormone secretion (9); positive regulation of renal water transport (1)
Aspect: biological process
Further genes annotated only to more specific terms: 642
Evidence codes: IEA electronic annotation

Genes annotated directly: involved in, IEA (20):
RUNX1, BMP7, MTOR, IRF4, CCN3, LOC771308, EREG, BMP2, GHRHR-LR, BMP4, PCASP1, CYR61, PIK3CD, CD40, TEK, LCK, KDM1A, EMILIN2, ZBTB32, BMP10
